20460173-ImmPortNaturalKillerCellCytotoxicity
Homo sapiens, Harmonizome dataset GeneSigDB Published Gene Signatures

Study: PMID:20460173
Link: http://genesigdb.org/genesigdb/signaturedetail.jsp?signatureId=20460173-ImmPortNaturalKillerCellCytotoxicity
Set type: PubMedID
Association: gene-PubMedID associations by PubMedID of publication reporting gene signature
Measurement: association by data aggregation

Genes (126):
- ARAF (A-Raf proto-oncogene, serine/threonine kinase)
- BID (BH3 interacting domain death agonist)
- BRAF (B-Raf proto-oncogene, serine/threonine kinase)
- CASP3 (caspase 3)
- CD244 (CD244 molecule)
- CD247 (CD247 molecule)
- CD48 (CD48 molecule)
- CSF2 (colony stimulating factor 2)
- FAS (Fas cell surface death receptor)
- FASLG (Fas ligand)
- FCER1G (Fc epsilon receptor Ig)
- FCGR3A (Fc gamma receptor IIIa)
- FCGR3B (Fc gamma receptor IIIb)
- FYN (FYN proto-oncogene, Src family tyrosine kinase)
- GRB2 (growth factor receptor bound protein 2)
- GZMB (granzyme B)
- HCST (hematopoietic cell signal transducer)
- HLA-A (major histocompatibility complex, class I, A)
- HLA-B (major histocompatibility complex, class I, B)
- HLA-C (major histocompatibility complex, class I, C)
- HLA-E (major histocompatibility complex, class I, E)
- HLA-G (major histocompatibility complex, class I, G)
- HRAS (HRas proto-oncogene, GTPase)
- ICAM1 (intercellular adhesion molecule 1)
- ICAM2 (intercellular adhesion molecule 2)
- IFNA1 (interferon alpha 1)
- IFNA10 (interferon alpha 10)
- IFNA13 (interferon alpha 13)
- IFNA14 (interferon alpha 14)
- IFNA16 (interferon alpha 16)
- IFNA17 (interferon alpha 17)
- IFNA2 (interferon alpha 2)
- IFNA21 (interferon alpha 21)
- IFNA4 (interferon alpha 4)
- IFNA5 (interferon alpha 5)
- IFNA6 (interferon alpha 6)
- IFNA7 (interferon alpha 7)
- IFNA8 (interferon alpha 8)
- IFNAR1 (interferon alpha and beta receptor subunit 1)
- IFNAR2 (interferon alpha and beta receptor subunit 2)
- IFNB1 (interferon beta 1)
- IFNG (interferon gamma)
- IFNGR1 (interferon gamma receptor 1)
- IFNGR2 (interferon gamma receptor 2)
- ITGAL (integrin subunit alpha L)
- ITGB2 (integrin subunit beta 2)
- KIR2DL1 (killer cell immunoglobulin like receptor, two Ig domains and long cytoplasmic tail 1)
- KIR2DL3 (killer cell immunoglobulin like receptor, two Ig domains and long cytoplasmic tail 3)
- KIR2DL4 (killer cell immunoglobulin like receptor, two Ig domains and long cytoplasmic tail 4)
- KIR3DL1 (killer cell immunoglobulin like receptor, three Ig domains and long cytoplasmic tail 1)
- KIR3DL2 (killer cell immunoglobulin like receptor, three Ig domains and long cytoplasmic tail 2)
- KIR3DS1 (killer cell immunoglobulin like receptor, three Ig domains and short cytoplasmic tail 1)
- KLRC1 (killer cell lectin like receptor C1)
- KLRC2 (killer cell lectin like receptor C2)
- KLRC3 (killer cell lectin like receptor C3)
- KLRD1 (killer cell lectin like receptor D1)
- KLRK1 (killer cell lectin like receptor K1)
- KRAS (KRas proto-oncogene, GTPase)
- LAT (linker for activation of T cells)
- LCK (LCK proto-oncogene, Src family tyrosine kinase)
- LCP2 (lymphocyte cytosolic protein 2)
- MAP2K1 (mitogen-activated protein kinase kinase 1)
- MAP2K2 (mitogen-activated protein kinase kinase 2)
- MAPK1 (mitogen-activated protein kinase 1)
- MAPK3 (mitogen-activated protein kinase 3)
- MICB (MHC class I polypeptide-related sequence B)
- NCR1 (natural cytotoxicity triggering receptor 1)
- NCR2 (natural cytotoxicity triggering receptor 2)
- NCR3 (natural cytotoxicity triggering receptor 3)
- NFAT5 (nuclear factor of activated T cells 5)
- NFATC1 (nuclear factor of activated T cells 1)
- NFATC2 (nuclear factor of activated T cells 2)
- NFATC3 (nuclear factor of activated T cells 3)
- NFATC4 (nuclear factor of activated T cells 4)
- NRAS (NRAS proto-oncogene, GTPase)
- PAK1 (p21 (RAC1) activated kinase 1)
- PIK3CA (phosphatidylinositol-4,5-bisphosphate 3-kinase catalytic subunit alpha)
- PIK3CB (phosphatidylinositol-4,5-bisphosphate 3-kinase catalytic subunit beta)
- PIK3CD (phosphatidylinositol-4,5-bisphosphate 3-kinase catalytic subunit delta)
- PIK3CG (phosphatidylinositol-4,5-bisphosphate 3-kinase catalytic subunit gamma)
- PIK3R1 (phosphoinositide-3-kinase regulatory subunit 1)
- PIK3R2 (phosphoinositide-3-kinase regulatory subunit 2)
- PIK3R3 (phosphoinositide-3-kinase regulatory subunit 3)
- PIK3R5 (phosphoinositide-3-kinase regulatory subunit 5)
- PLCG1 (phospholipase C gamma 1)
- PLCG2 (phospholipase C gamma 2)
- PPP3CA (protein phosphatase 3 catalytic subunit alpha)
- PPP3CB (protein phosphatase 3 catalytic subunit beta)
- PPP3CC (protein phosphatase 3 catalytic subunit gamma)
- PPP3R1 (protein phosphatase 3 regulatory subunit B, alpha)
- PPP3R2 (protein phosphatase 3 regulatory subunit B, beta)
- PRF1 (perforin 1)
- PRKCA (protein kinase C alpha)
- PRKCB (protein kinase C beta)
- PRKCG (protein kinase C gamma)
- PTK2B (protein tyrosine kinase 2 beta)
- PTPN11 (protein tyrosine phosphatase non-receptor type 11)
- PTPN6 (protein tyrosine phosphatase non-receptor type 6)
- RAC1 (Rac family small GTPase 1)
- RAC2 (Rac family small GTPase 2)
- RAC3 (Rac family small GTPase 3)
- RAF1 (Raf-1 proto-oncogene, serine/threonine kinase)
- SH2D1A (SH2 domain containing 1A)
- SH2D1B (SH2 domain containing 1B)
- SH3BP2 (SH3 domain binding protein 2)
- SHC1 (SHC adaptor protein 1)
- SHC2 (SHC adaptor protein 2)
- SHC3 (SHC adaptor protein 3)
- SHC4 (SHC adaptor protein 4)
- SOS1 (SOS Ras/Rac guanine nucleotide exchange factor 1)
- SOS2 (SOS Ras/Rho guanine nucleotide exchange factor 2)
- SYK (spleen associated tyrosine kinase)
- TNF (tumor necrosis factor)
- TNFRSF10A (TNF receptor superfamily member 10a)
- TNFRSF10B (TNF receptor superfamily member 10b)
- TNFRSF10C (TNF receptor superfamily member 10c)
- TNFRSF10D (TNF receptor superfamily member 10d)
- TNFSF10 (TNF superfamily member 10)
- TYROBP (transmembrane immune signaling adaptor TYROBP)
- ULBP1 (UL16 binding protein 1)
- ULBP2 (UL16 binding protein 2)
- ULBP3 (UL16 binding protein 3)
- VAV1 (vav guanine nucleotide exchange factor 1)
- VAV2 (vav guanine nucleotide exchange factor 2)
- VAV3 (vav guanine nucleotide exchange factor 3)
- ZAP70 (zeta chain of T cell receptor associated protein kinase 70)
